Organism: Homo sapiens
Source: Enrichr library Reactome 2022
Set type: genes taking part in a curated pathway
Resource: https://reactome.org/download-data

Genes (14):
DERA, TALDO1, RBKS, PHGDH, RPEL1, RPE, PRPS1L1, PRPS2, PGM2, SHPK, TKT, PGLS, RPIA, UBL4A

Gene set: Pentose Phosphate Pathway R-HSA-71336
